Organism: Rattus norvegicus
Source: Gene Ontology annotations
Aspect: cellular component
Evidence codes: ISO sequence orthology

Genes annotated directly (2):
- Ccnk: part of, ISO
- Cdk13 (cyclin-dependent kinase 13): part of, ISO

GO term: cyclin K-CDK13 complex
A protein complex consisting of cyclin Kand cyclin-dependent kinase 13 (CDK13). Cyclins are characterized by periodicity in protein abundance throughout the cell cycle. Cyclin-dependent kinases represent a family of serine/threonine protein kinases that become active upon binding to a cyclin regulatory partner.
Identifier: GO:0002945
Parent terms: is a cyclin-dependent protein kinase holoenzyme complex
